Relations of Homo sapiens ATP6AP2 in curated interaction databases, through Pathway Commons

ATP6AP2 interacts with A4GNT (BioGRID) [PMID 33961781]; ACP3 (BioGRID) [PMID 28675297, 33961781]; ACTR2 (IntAct/BioGRID) [PMID 26496610]; ADRA1A (IntAct/BioGRID) [PMID 28298427]; AGA (BioGRID) [PMID 33961781]; AGT (BioGRID) [PMID 20927107]; ALAD (BioGRID) [PMID 33961781]; ALOX12B (BioGRID) [PMID 33961781]; APEX1 (BioGRID) [PMID 28986522]; ARF6 (BioGRID) [PMID 34079125]; ARSF (BioGRID) [PMID 33961781]; ATP2A1 (BioGRID) [PMID 34079125]; ATP6AP1 (IntAct/BioGRID) [PMID 26186194, 26496610, 28514442, 29127204, 33961781, 35271311]; ATP6V0A1 (IntAct/BioGRID) [PMID 26186194, 26496610, 28514442, 33961781, 35271311]; ATP6V0A2 (IntAct/BioGRID) [PMID 26186194, 28514442, 33961781, 35271311]; ATP6V0A4 (BioGRID) [PMID 33961781]; ATP6V0C (IntAct/BioGRID) [PMID 26186194, 28514442, 33961781, 35271311]; ATP6V0D1 (IntAct/BioGRID) [PMID 26186194, 26496610, 28514442, 33961781, 35271311]; ATP6V0D2 (IntAct/BioGRID) [PMID 26186194, 28514442, 33961781]; ATP6V0E1 (BioGRID) [PMID 33961781]; ATP6V1A (IntAct/BioGRID) [PMID 26496610, 35271311]; ATP6V1B2 (IntAct/BioGRID) [PMID 26496610, 35271311]; ATP6V1C1 (IntAct/BioGRID) [PMID 26186194, 28514442, 33961781, 35271311]; ATP6V1D (IntAct/BioGRID) [PMID 26186194, 28514442, 33961781, 35271311]; ATP6V1E1 (IntAct/BioGRID) [PMID 28514442, 35271311].
ATP6AP2 interacts with ATP6V1F (IntAct/BioGRID) [PMID 26186194, 28514442, 33961781, 35271311]; ATP6V1G1 (IntAct/BioGRID) [PMID 26496610, 35271311]; ATP6V1H (BioGRID) [PMID 35271311]; AZGP1 (BioGRID) [PMID 33961781]; B3GAT1 (BioGRID) [PMID 34079125]; BASP1 (IntAct/BioGRID) [PMID 26496610]; BCAP31 (BioGRID) [PMID 34079125]; BEGAIN (IntAct/BioGRID) [PMID 26496610]; CA9 (BioGRID) [PMID 28692057]; CALML5 (BioGRID) [PMID 33961781]; CANX (IntAct/BioGRID) [PMID 29568061, 35271311]; CAPNS2 (BioGRID) [PMID 33961781]; CASP14 (BioGRID) [PMID 33961781]; CAVIN1 (IntAct/BioGRID) [PMID 26496610]; CAVIN3 (IntAct/BioGRID) [PMID 26496610]; CCDC115 (IntAct/BioGRID) [PMID 26186194, 26496610, 28514442, 33961781]; CCDC47 (BioGRID) [PMID 35271311]; CD207 (BioGRID) [PMID 33961781]; CD2AP (IntAct/BioGRID) [PMID 26496610]; CD59 (IntAct/BioGRID) [PMID 26496610]; CD72 (IntAct/BioGRID) [PMID 32296183]; CDC42 (BioGRID) [PMID 31871319]; CERS2 (IntAct/BioGRID) [PMID 26496610]; CFTR (IntAct) [PMID 36012204]; CHI3L1 (BioGRID) [PMID 33961781].
ATP6AP2 interacts with CHI3L2 (BioGRID) [PMID 33961781]; CHMP2A (IntAct/BioGRID) [PMID 26496610]; CHMP2B (IntAct/BioGRID) [PMID 26496610]; CHRNB2 (BioGRID) [PMID 33961781]; CKAP4 (IntAct/BioGRID) [PMID 26496610, 34079125]; CLCN7 (IntAct/BioGRID) [PMID 26496610]; CLEC4D (BioGRID) [PMID 34709727]; CLEC4E (BioGRID) [PMID 34709727]; CLGN (BioGRID) [PMID 33961781]; CLINT1 (IntAct/BioGRID) [PMID 26496610]; CLTA (IntAct/BioGRID) [PMID 26496610]; CMTM8 (BioGRID) [PMID 33961781]; COPB2 (BioGRID) [PMID 35271311]; COPE (BioGRID) [PMID 33961781]; CPA4 (BioGRID) [PMID 33961781]; CPM (IntAct/BioGRID) [PMID 26496610, 33961781]; CREB3 (IntAct/BioGRID) [PMID 21516116, 31515488]; CST6 (BioGRID) [PMID 33961781]; CTSH (BioGRID) [PMID 33961781]; CTSV (BioGRID) [PMID 33961781]; CUL3 (BioGRID) [PMID 35563538]; DERL1 (BioGRID) [PMID 34079125]; DHFR2 (BioGRID) [PMID 34079125]; DKKL1 (BioGRID) [PMID 33961781]; DMKN (BioGRID) [PMID 33961781].
ATP6AP2 interacts with DNAJC1 (BioGRID) [PMID 33957083]; DNAJC25 (BioGRID) [PMID 33957083]; DPP4 (BioGRID) [PMID 34709727]; DTYMK (BioGRID) [PMID 26344197]; ECM1 (BioGRID) [PMID 33961781]; ELOVL5 (BioGRID) [PMID 34079125]; EMC1 (BioGRID) [PMID 27342126]; EMD (BioGRID) [PMID 34079125]; ENO1 (IntAct/BioGRID) [PMID 26496610]; ERGIC1 (BioGRID) [PMID 34079125]; ESR1 (IntAct/BioGRID) [PMID 31527615]; ESYT2 (IntAct/BioGRID) [PMID 26496610]; ETFB (IntAct/BioGRID) [PMID 26496610]; EVC2 (IntAct/BioGRID) [PMID 26638075]; FIS1 (BioGRID) [PMID 32877691]; FKBP2 (BioGRID) [PMID 26344197]; FKBP8 (IntAct/BioGRID) [PMID 26496610, 32877691]; FLG (BioGRID) [PMID 33961781]; FLG2 (BioGRID) [PMID 33961781]; FLOT1 (IntAct/BioGRID) [PMID 26496610]; FLOT2 (IntAct/BioGRID) [PMID 26496610]; FNBP1L (BioGRID) [PMID 29127204]; GDPD3 (BioGRID) [PMID 33961781]; GJD3 (BioGRID) [PMID 34079125]; GLB1 (IntAct/BioGRID) [PMID 26496610].
ATP6AP2 interacts with GLP1R (BioGRID) [PMID 26272612]; GM2A (BioGRID) [PMID 33961781]; GOLIM4 (IntAct/BioGRID) [PMID 26496610]; GOSR1 (IntAct/BioGRID) [PMID 26496610]; GPR45 (BioGRID) [PMID 33961781]; GPRC5A (IntAct/BioGRID) [PMID 26496610]; GSDMA (BioGRID) [PMID 33961781]; HLA-DQA1 (BioGRID) [PMID 33961781]; HLA-DRA (BioGRID) [PMID 33961781]; HLA-DRB3 (BioGRID) [PMID 33961781]; HSD17B11 (BioGRID) [PMID 34079125]; HSD3B7 (BioGRID) [PMID 34079125]; HTR2C (IntAct/BioGRID) [PMID 28298427]; IL1RN (BioGRID) [PMID 33961781]; IL36G (BioGRID) [PMID 33961781]; IL37 (BioGRID) [PMID 33961781]; IST1 (IntAct/BioGRID) [PMID 26496610]; IVL (BioGRID) [PMID 33961781]; JPH1 (IntAct/BioGRID) [PMID 26496610]; JUP (IntAct/BioGRID) [PMID 26496610]; KIAA2013 (IntAct/BioGRID) [PMID 26186194, 28514442, 33961781]; KIDINS220 (IntAct/BioGRID) [PMID 26496610]; KIF14 (BioGRID) [PMID 31586073]; KLK10 (BioGRID) [PMID 33961781]; KLK7 (BioGRID) [PMID 33961781].
ATP6AP2 interacts with KPRP (BioGRID) [PMID 33961781]; KRAS (IntAct/BioGRID) [PMID 30194290]; KTN1 (IntAct/BioGRID) [PMID 26496610]; LAMP1 (IntAct/BioGRID) [PMID 29568061, 34079125]; LAMP3 (BioGRID) [PMID 34079125]; LAMTOR1 (IntAct/BioGRID) [PMID 26496610]; LAMTOR2 (IntAct/BioGRID) [PMID 26496610]; LAMTOR5 (IntAct/BioGRID) [PMID 26496610]; LCN2 (BioGRID) [PMID 33961781]; LGALS1 (IntAct/BioGRID) [PMID 26496610]; LGALS7 (BioGRID) [PMID 33961781]; LGALS7B (BioGRID) [PMID 33961781]; LIN28A (IntAct) [PMID 34816099]; LMAN1 (BioGRID) [PMID 34079125]; LMBR1L (BioGRID) [PMID 31073040]; LMNA (IntAct/BioGRID) [PMID 29568061, 34079125]; LMNB1 (BioGRID) [PMID 34079125]; LNPK (BioGRID) [PMID 34079125]; LRRC59 (BioGRID) [PMID 34079125]; MAP1LC3B (BioGRID) [PMID 31006538]; MAPK6 (IntAct/BioGRID) [PMID 26972000]; MARCKS (BioGRID) [PMID 34079125]; MECR (BioGRID) [PMID 26344197]; MFSD4A (BioGRID) [PMID 33961781]; MITD1 (IntAct/BioGRID) [PMID 26496610].
ATP6AP2 interacts with MMGT1 (BioGRID) [PMID 27342126]; MTUS2 (BioGRID) [PMID 33961781]; NCCRP1 (BioGRID) [PMID 33961781]; NEK4 (IntAct/BioGRID) [PMID 25798074]; NEU2 (BioGRID) [PMID 33961781]; NKG7 (IntAct/BioGRID) [PMID 32296183]; NRAS (IntAct/BioGRID) [PMID 30194290]; NRDE2 (BioGRID) [PMID 35271311]; NSG1 (IntAct/BioGRID) [PMID 32296183]; NUMB (IntAct/BioGRID) [PMID 26496610]; NUP155 (BioGRID) [PMID 34079125]; NXF1 (BioGRID) [PMID 22658674]; OSTM1 (IntAct/BioGRID) [PMID 26496610]; OTULINL (BioGRID) [PMID 31056421]; PACSIN3 (IntAct/BioGRID) [PMID 26496610]; PANX1 (BioGRID) [PMID 34079125]; PCDHB3 (BioGRID) [PMID 33961781]; PDIA3 (IntAct/BioGRID) [PMID 26496610]; PDIA4 (BioGRID) [PMID 34079125]; PHLDB2 (IntAct/BioGRID) [PMID 26496610]; PICK1 (IntAct/BioGRID) [PMID 26186194, 28514442, 33961781]; PILRB (BioGRID) [PMID 33961781]; PLBD1 (BioGRID) [PMID 33961781]; PLD1 (IntAct/BioGRID) [PMID 26496610]; PLEKHA4 (BioGRID) [PMID 31091453].
ATP6AP2 interacts with PMP22 (IntAct/BioGRID) [PMID 32296183]; POF1B (BioGRID) [PMID 33961781]; PON2 (IntAct/BioGRID) [PMID 26496610]; PPP1R13L (IntAct/BioGRID) [PMID 26496610]; PTPN1 (BioGRID) [PMID 32877691]; PTPRO (BioGRID) [PMID 28675297]; PTTG1IP (IntAct/BioGRID) [PMID 32296183]; PXMP2 (BioGRID) [PMID 34079125]; RAB11A (BioGRID) [PMID 26496610]; RAB11B (IntAct/BioGRID) [PMID 26496610, 35271311]; RAB11FIP2 (IntAct/BioGRID) [PMID 26496610]; RAB14 (IntAct/BioGRID) [PMID 26496610]; RAB35 (BioGRID) [PMID 34079125]; RAB3B (BioGRID) [PMID 34079125]; RAB5A (BioGRID) [PMID 34079125]; RAB5C (BioGRID) [PMID 34079125]; RAB7A (IntAct/BioGRID) [PMID 26496610, 34432599]; RAB9A (BioGRID) [PMID 34079125]; RABL3 (IntAct/BioGRID) [PMID 26496610]; RAC1 (BioGRID) [PMID 31871319]; RAC2 (BioGRID) [PMID 31871319]; RAC3 (BioGRID) [PMID 31871319]; RALA (IntAct/BioGRID) [PMID 26496610]; RANGAP1 (IntAct/BioGRID) [PMID 26496610]; RAP1B (IntAct/BioGRID) [PMID 26496610].
ATP6AP2 interacts with RBCK1 (IntAct/BioGRID) [PMID 30561431]; REEP5 (BioGRID) [PMID 34079125]; REN (BioGRID/HPRD) [PMID 12045255]; RHOA (IntAct/BioGRID) [PMID 26496610, 31871319]; RHOC (BioGRID) [PMID 31871319]; RHOD (BioGRID) [PMID 31871319]; RHOF (BioGRID) [PMID 31871319]; RHOG (IntAct/BioGRID) [PMID 26496610, 31871319]; RHOT2 (BioGRID) [PMID 32877691]; RMDN3 (BioGRID) [PMID 32877691]; RNASE7 (BioGRID) [PMID 33961781]; RND2 (BioGRID) [PMID 31871319]; RNF4 (BioGRID) [PMID 29180619]; RPN1 (BioGRID) [PMID 34079125]; RPN2 (BioGRID) [PMID 34079125]; S100A7 (BioGRID) [PMID 33961781]; S100A7A (BioGRID) [PMID 33961781]; S100A8 (BioGRID) [PMID 33961781]; S100P (BioGRID) [PMID 33961781]; SBSN (BioGRID) [PMID 33961781]; SCFD1 (IntAct/BioGRID) [PMID 26496610]; SCPEP1 (BioGRID) [PMID 33961781]; SDHB (BioGRID) [PMID 26344197]; SDR9C7 (BioGRID) [PMID 33961781]; SEC22A (IntAct/BioGRID) [PMID 32296183].
ATP6AP2 interacts with SEC22B (IntAct/BioGRID) [PMID 26496610]; SEC61B (BioGRID) [PMID 32788342, 34079125]; SEC62 (BioGRID) [PMID 34079125]; SEC63 (BioGRID) [PMID 33957083]; SERINC2 (BioGRID) [PMID 33961781]; SERPINA12 (BioGRID) [PMID 33961781]; SERPINA3 (BioGRID) [PMID 33961781]; SERPINB13 (BioGRID) [PMID 33961781]; SERPINB3 (BioGRID) [PMID 33961781]; SERPINB4 (BioGRID) [PMID 33961781]; SERPINB7 (BioGRID) [PMID 33961781]; SERPINB8 (BioGRID) [PMID 33961781]; SFTPC (BioGRID) [PMID 33961781]; SH3BP4 (IntAct/BioGRID) [PMID 26496610]; SLC14A1 (BioGRID) [PMID 33961781]; SLC16A11 (IntAct) [PMID 28666119]; SLC2A1 (BioGRID) [PMID 33961781]; SLC35F6 (IntAct/BioGRID) [PMID 26496610]; SLC38A2 (IntAct/BioGRID) [PMID 26496610]; SPECC1 (IntAct/BioGRID) [PMID 26496610]; SSR1 (BioGRID) [PMID 34079125]; ST7 (BioGRID) [PMID 29395067]; ST8SIA5 (BioGRID) [PMID 33961781]; STIM1 (BioGRID) [PMID 34079125]; STUB1 (IntAct/BioGRID) [PMID 26496610].
ATP6AP2 interacts with STX12 (BioGRID) [PMID 35271311]; STX7 (BioGRID) [PMID 34079125, 35271311]; SYNGR2 (BioGRID) [PMID 33961781]; SYVN1 (BioGRID) [PMID 31056421]; TCIRG1 (IntAct/BioGRID) [PMID 26186194, 28514442, 33961781]; TCTN2 (IntAct/BioGRID) [PMID 26638075]; TCTN3 (IntAct/BioGRID) [PMID 26638075]; TES (IntAct/BioGRID) [PMID 26496610]; TFRC (IntAct/BioGRID) [PMID 26496610, 35271311]; TGM1 (BioGRID) [PMID 33961781]; TGM3 (BioGRID) [PMID 33961781]; TGM5 (BioGRID) [PMID 33961781]; TGOLN2 (BioGRID) [PMID 35696571]; TIMMDC1 (IntAct/BioGRID) [PMID 32296183]; TIPARP (BioGRID) [PMID 35439318]; TMEM106A (BioGRID) [PMID 33961781]; TMEM106B (BioGRID) [PMID 33545068]; TMEM17 (IntAct/BioGRID) [PMID 26638075]; TMEM185A (BioGRID) [PMID 33961781]; TMEM199 (IntAct/BioGRID) [PMID 26186194, 28514442, 33961781]; TMEM203 (IntAct/BioGRID) [PMID 32296183]; TMEM216 (IntAct/BioGRID) [PMID 26638075]; TMEM67 (IntAct/BioGRID) [PMID 26638075]; TMEM97 (IntAct/BioGRID) [PMID 32296183]; TMPO (BioGRID) [PMID 34079125].
ATP6AP2 interacts with TMPRSS11B (BioGRID) [PMID 34709727]; TMPRSS2 (BioGRID) [PMID 34709727]; TMPRSS4 (BioGRID) [PMID 34709727]; TMT1A (BioGRID) [PMID 34079125]; TMUB1 (IntAct/BioGRID) [PMID 26496610]; TOP3B (IntAct/BioGRID) [PMID 26496610]; TRIM67 (BioGRID) [PMID 36215168]; TYMP (BioGRID) [PMID 33961781]; UBAC2 (IntAct/BioGRID) [PMID 26496610]; UNK (BioGRID) [PMID 25737280]; UPK2 (IntAct/BioGRID) [PMID 32296183]; URB2 (IntAct/BioGRID) [PMID 26496610]; USP20 (IntAct/BioGRID) [PMID 19615732]; VAMP3 (BioGRID) [PMID 35271311]; VAMP5 (IntAct/BioGRID) [PMID 32296183]; VIM (BioGRID) [PMID 33961781]; VIPR1 (BioGRID) [PMID 33961781]; VKORC1 (BioGRID) [PMID 21103663]; VMA21 (IntAct/BioGRID) [PMID 26186194, 28514442, 29127204, 33961781]; WBP11 (BioGRID) [PMID 35271311]; WDR1 (BioGRID) [PMID 26344197]; WDR75 (IntAct/BioGRID) [PMID 26496610]; WWP2 (IntAct/BioGRID) [PMID 26496610]; ZACN (BioGRID) [PMID 33961781]; ZBTB11 (IntAct/BioGRID) [PMID 26496610].
ATP6AP2 interacts with ZBTB16 (BioGRID) [PMID 17082479].
ATP6AP2 is in a complex with ATP6AP1 (IntAct) [PMID 14681455, 32001091, 33065002]; ATP6V0A1 (IntAct) [PMID 14681455, 32001091, 33065002]; ATP6V0A2 (IntAct) [PMID 14681455, 32001091, 33065002]; ATP6V0A4 (IntAct) [PMID 14681455, 32001091, 33065002]; ATP6V0B (IntAct) [PMID 14681455, 32001091, 33065002]; ATP6V0C (IntAct) [PMID 14681455, 32001091, 33065002]; ATP6V1A (IntAct) [PMID 14681455, 32001091, 33065002]; ATP6V1D (IntAct) [PMID 14681455, 32001091, 33065002]; ATP6V1F (IntAct) [PMID 14681455, 32001091, 33065002]; ATP6V1H (IntAct) [PMID 14681455, 32001091, 33065002]; RNASEK (IntAct) [PMID 14681455, 32001091, 33065002]; TCIRG1 (IntAct) [PMID 14681455, 32001091, 33065002].